Disease: Birt-Hogg-Dube syndrome
Species: Danio rerio
Database: Alliance of Genome Resources disease annotations
Description: A skin disease that is characterized by hair follicle hamartomas, kidney tumors, and spontaneous pneumothorax, has material basis in heterozygous mutation in the gene encoding folliculin (FLCN) on chromosome 17p11.
Identifier: DOID:0050676
Synonyms: BHD; Birt-Hogg-Dubé syndrome; fibrofolliculomas with trichodiscomas and acrochordons; Hornstein-Birt-Hogg-Dubé syndrome; Hornstein-Knickenberg syndrome; renal cystadenocarcinoma and nodular dermatofibrosis
Parent terms: is a autosomal dominant disease; is a skin disease; is a Hereditary Neoplastic Syndromes
Evidence codes: IEA electronic annotation; TAS traceable author statement

Associated genes (2):
- flcn (folliculin): implicated, TAS PMID:27391801 | implicated via orthology, IEA based on BHD (Dme), FLCN (Hsa), Flcn (Mmu), flcn-1 (Cel)
- prdm10 (PR domain containing 10): implicated via orthology, IEA based on PRDM10 (Hsa)
